Organism: Homo sapiens
Source: ChEA3 tissue library, innate immunity
Content: genes co-expressed with the factor in samples of this tissue

Co-expressed genes (299):
MAP2K7, FBRS, UBALD1, MBD6, ERF, ATXN2L, BRD4, FBRSL1, MPZ, CNOT3, TRIB1, FGFRL1, AC009065.1, SETD1A, RPL28, RP11-274B21.2, KMT2B, RAD23A, AL589743.1, KMT2D, SAMD4B, HIVEP3, PPAN-P2RY11, SF3A2, DOT1L,
ISL2, DAZAP1, MT-ND1, MTATP6P1, FOXP4, NFIC, RP11-259G18.2, RP11-384K6.6, REXO1, OLIG2, CICP16, FIZ1, DHX34, GSK3A, PRR14, GATAD2A, NBEAL1, USP36, ZNF865, CTD-2369P2.12, TGFB1, PPRC1, LY6G5B, GP6, SH3BP2,
BICRA, SUPT6H, ADGB, WASH7P, PVRIG2P, RFX1, AC021876.4, RP11-291L22.9, HNRNPA1P68, RP11-206L10.2, RNF44, FAM157A, SPDYE5, ABC13-47488600E17.1, MT-CO2, CRTC2, AL365181.1, OR7E94P, RP11-96J15.1, FOSL1, TAF10, SNAPC4, UBALD2, MEF2D, CAPN15,
NACC1, SF3B4, AGAP6, KLF3P1, CIC, FBXL13, DUXAP9, SETD1B, GTF2IP20, SYF2P2, LOXHD1, TIMP1, PMS2P3, FBXO46, CCNK, GTF2IP13, RDH13, NPIPB5, CHERP, MBD1, OPA3, UBE2I, MCTP2, POLR2J3, SYVN1,
SRCAP, POM121, RP11-1259L22.2, BRPF1, KCTD13, TBC1D10B, RTN4RL2, EGR1, OR7E38P, GTF2IP12, MED15, JSRP1, RPL27, SUMO2P17, MT-ND2, AC006116.20, AC141586.5, ATG4B, ADGRB1, MTND2P28, MGRN1, RP11-802O23.4, RP11-792A8.1, RPS17, SEMA3F,
SPDYE6, SAMD10, ADGRG3, LA16C-431H6.6, NTNG2, DDA1, CEBPZOS, RP11-1007J8.1, SRRM5, MTCO1P28, VPS37B, JARID2, FRG2FP, RP11-486B10.4, SPDYE16, RP11-395L14.13, CBARP, PRR12, SNRPA, CSNK2B, WIZ, PHF12, RPL27A, SERTAD4BP, HCFC1,
PROSER3, ZNF580, MT-ND3, SMIM43, SUMO2P14, AC004057.1, PABPN1, ZYX, S1PR3, FBXL19, AC073135.3, ZNF384, PRR22, FAM193A, ARHGDIA, ATP6V0C, ARAP3, CCDC163, U2AF2, FAM229A, GIGYF1, FOSL1P1, TJAP1, RP11-299H22.3, KDM6B,
MED12, MT-ATP6, TMC8, ZNF668, PER2, D2HGDH, MPV17L, HMGA1, INO80B, GS1-184P14.2, LENG8, RP11-354B3.1, RP11-59H1.1, ZNF628, PPP1R35, MLLT6, NCOR2, TMEM158, TRIR, ZNF646, NTSR1, MPO, DBF4B, PTX4, RP11-259G18.3,
LRCH4, RP11-677N16.1, ZMIZ2, ELANE, SAP25, RP11-382A18.3, CDKN2A, SRRT, KRTAP4-16, ATF4, RP3-521E19.3, RPL23A, SEC16A, SLC9A1, MYC, EFHD2, TRERF1, RPL37A, BAG6, CTB-63M22.1, RPS28, HSF1, ZNF787, SCAF4, PTPN23,
CMTM1, CEBPE, RPL37, WDR90, RP11-759F5.1, STX1A, LRRC37A, FP325331.1, PRDM15, SP2, POM121C, OTUD5, TRIM56, PAM16, ATP5MF, ZNF335, LLNLR-304A6.2, ZBTB7B, CRTC1, MAZ, RP11-274B21.4, DTX2P1, NPLOC4, GARS1, MROH6,
NPRL3, ERCC1, MIDN, CPSF7, BANF1P1, PTPN7, LRP5L, TTLL3, CKS1BP3, RAB40C, SRM, TSNARE1, GATA2, ANKRD18DP, CLDN15, ARHGEF2, PLEKHM1P1, SLC12A6, HNRNPA1P76, RPS26P11, DCAF8L2, RP11-466H18.1, ARAF, SF1, JMJD8,
UBE2V1, IRF5P1, ADM2, CARD8, RPL18A, RP11-872D17.8, EP400, CTB-75G16.1, RARA, CDH24, BCL2L12, RP5-1073F15.1, NPIPB11, RNF24, RRN3P2, E2F4, FCF1P7, RPL32P3, RP11-667M19.4, QTGAL, CACTIN, PRRC2A, FAM193B, PMS2P10

Transcription factor: ZBTB7A (zinc finger and BTB domain containing 7A)
